Organism: Rattus norvegicus
Source: Gene Ontology annotations
Aspect: molecular function
Evidence codes: IPI physical interaction

Genes annotated directly (2):
- Dnm3 (dynamin 3): enables, IPI with Grm1 PMID:17880892
- Esr1 (estrogen receptor 1): enables, IPI with Grm1 PMID:18948402

GO term: type 1 metabotropic glutamate receptor binding
Binding to a type 1 metabotropic glutamate receptor.
Identifier: GO:0031798
Parent terms: is a G protein-coupled glutamate receptor binding
